Organism: Mus musculus
Source: miEAA, GO Annotations indirect mature

microRNAs (7):
mmu-miR-20a-5p, mmu-miR-882, mmu-miR-3473a, mmu-miR-1943-5p, mmu-miR-185-5p, mmu-miR-31-5p, mmu-miR-17-5p

microRNA set: semicircular canal fusion (GO:0060879)
